polyadenylation-dependent ncRNA catabolic process
Mus musculus, Gene Ontology annotations

The chemical reactions and pathways resulting in the breakdown of a noncoding RNA (ncRNA) molecule, initiated by the enzymatic addition of a sequence of adenylyl residues (polyadenylation) at the 3' end the target ncRNA.

Identifier: GO:0043634
Parent terms: is a polyadenylation-dependent RNA catabolic process
Aspect: biological process
Evidence codes: IBA biological aspect of ancestor; IEA electronic annotation; ISO sequence orthology

Genes annotated directly (2):
- Tent4a (terminal nucleotidyltransferase 4A): involved in, IBA
- Tent4b (terminal nucleotidyltransferase 4B): involved in, IBA; IEA; ISO
